GO term: anaphase-promoting complex
Species: Saccharomyces cerevisiae S288C
Database: Gene Ontology annotations
Description: A ubiquitin ligase complex that degrades mitotic cyclins and anaphase inhibitory protein, thereby triggering sister chromatid separation and exit from mitosis. Substrate recognition by APC occurs through degradation signals, the most common of which is termed the Dbox degradation motif, originally discovered in cyclin B.
Identifier: GO:0005680
Synonyms: anaphase promoting complex; cyclosome
Parent terms: is a nuclear ubiquitin ligase complex; is a cullin-RING ubiquitin ligase complex
Aspect: cellular component
Evidence codes: IBA biological aspect of ancestor; IDA direct assay; IEA electronic annotation; IPI physical interaction; NAS non-traceable author statement

Genes annotated directly (16):
- AMA1 (Ama1p): part of, IPI with CDC16 PMID:11114178; NAS PMID:11114178; IBA
- APC1 (anaphase promoting complex subunit 1): part of, NAS PMID:11114178; IPI PMID:12477395; NAS PMID:16481473; IDA PMID:9469814; 2 more
- APC11 (anaphase promoting complex subunit 11): part of, NAS PMID:11114178; IPI PMID:12477395; NAS PMID:16481473; IDA PMID:9469814; 2 more
- APC2 (anaphase promoting complex subunit 2): part of, NAS PMID:11114178; IPI PMID:12477395; NAS PMID:16481473; IDA PMID:9469814; 1 more
- APC4 (anaphase promoting complex subunit 4): part of, NAS PMID:11114178; IPI PMID:12477395; NAS PMID:16481473; IDA PMID:9469814; 2 more
- APC5 (anaphase promoting complex subunit 5): part of, NAS PMID:11114178; IPI PMID:12477395; NAS PMID:16481473; IDA PMID:9469814; 2 more
- APC9 (anaphase promoting complex subunit 9): part of, NAS PMID:11114178; IPI PMID:12477395; NAS PMID:16481473; IDA PMID:9469814; 1 more
- CDC16 (anaphase promoting complex subunit CDC16): part of, NAS PMID:11114178; IPI PMID:12477395; NAS PMID:16481473; IDA PMID:9469814; 2 more
- CDC20 (ubiquitin-protein transferase activating protein CDC20): part of, NAS PMID:16481473; IPI with CDC23 PMID:9501986; IBA
- CDC23 (anaphase promoting complex subunit CDC23): part of, NAS PMID:11114178; IPI PMID:12477395; NAS PMID:16481473; IDA PMID:9469814; 2 more
- CDC26 (anaphase promoting complex subunit CDC26): part of, NAS PMID:11114178; IPI PMID:12477395; NAS PMID:16481473; IDA PMID:9469814; 1 more
- CDC27 (anaphase promoting complex subunit CDC27): part of, NAS PMID:11114178; IPI PMID:12477395; NAS PMID:16481473; IDA PMID:9469814; 2 more
- CDH1 (Cdh1p): part of, IPI with CDC23 PMID:9831566; IPI with CDC16 PMID:9831566; IBA
- DOC1 (anaphase promoting complex subunit DOC1): part of, NAS PMID:11114178; IPI PMID:12477395; NAS PMID:16481473; IDA PMID:9469814; 2 more
- MND2 (Mnd2p): part of, NAS PMID:11114178; IPI PMID:12477395; IDA PMID:12574115; IDA PMID:12609981; 3 more
- SWM1 (Swm1p): part of, NAS PMID:11114178; IPI PMID:12477395; IDA PMID:12574115; IDA PMID:12609981; 3 more
